PMC9538974-JCB 202111137 TableS3.xlsx-AD16 EX527 Up Genes GO BP-Unnamed 49
Homo sapiens, Enrichr library Rummagene signatures

Study: PMC9538974
Set type: gene sets mined from supplementary tables of open-access papers
Resource: https://rummagene.com/

Labelled up (18):
ABCA1, ATP1B1, BCR, CLASP1, DKK3, FN1, GBA1, GDF15, INHBA, MMP15, MYH9, MYO1C, NCK2, PKD2, PPARGC1A, RBPJ, SIRPA, STAT3
